Organism: Homo sapiens
Source: Harmonizome dataset GeneSigDB Published Gene Signatures
Set type: PubMedID
Association: gene-PubMedID associations by PubMedID of publication reporting gene signature
Measurement: association by data aggregation

Genes (29):
- UGP2 (UDP-glucose pyrophosphorylase 2)
- CDC6 (cell division cycle 6)
- RANBP1 (RAN binding protein 1)
- EIF2S1 (eukaryotic translation initiation factor 2 subunit alpha)
- DFFA (DNA fragmentation factor subunit alpha)
- SUMO1 (small ubiquitin like modifier 1)
- MTIF2 (mitochondrial translational initiation factor 2)
- FKBP1A (FKBP prolyl isomerase 1A)
- MAZ (MYC associated zinc finger protein)
- POLD2 (DNA polymerase delta 2, accessory subunit)
- CHAF1A (chromatin assembly factor 1 subunit A)
- UBE2V2 (ubiquitin conjugating enzyme E2 V2)
- EWSR1 (EWS RNA binding protein 1)
- CKS1B (CDC28 protein kinase regulatory subunit 1B)
- XRCC6 (X-ray repair cross complementing 6)
- ACO2 (aconitase 2)
- C1D (C1D nuclear receptor corepressor)
- TYMS (thymidylate synthetase)
- EZH2 (enhancer of zeste 2 polycomb repressive complex 2 subunit)
- PSMD14 (proteasome 26S subunit, non-ATPase 14)
- MSH2 (mutS homolog 2)
- PRIM1 (DNA primase subunit 1)
- CCT4 (chaperonin containing TCP1 subunit 4)
- EIF2B1 (eukaryotic translation initiation factor 2B subunit alpha)
- CSNK2B (casein kinase 2 beta)
- FNTA (farnesyltransferase, CAAX box, subunit alpha)
- TMEM131 (transmembrane protein 131)
- PRKDC (protein kinase, DNA-activated, catalytic subunit)
- SNRPC (small nuclear ribonucleoprotein polypeptide C)

Gene set: 11861292-Table2
Study: PMID:11861292
Link: http://genesigdb.org/genesigdb/signaturedetail.jsp?signatureId=11861292-Table2
